# mitochondrial complex III deficiency

Organism: Homo sapiens
Source: DISEASES (Jensen lab), knowledge channel; confidence from 1 to 5

A mitochondrial metabolism disease characterized by impaired function of one or more of the proteins making up the mitochondrial respiratory chain complex III.

Genes annotated directly: confidence 5, MedlinePlus (9):
BCS1L, CYC1, LYRM7, MT-CYB, TTC19, UQCC2, UQCRB, UQCRC2, UQCRQ

Identifier: DOID:0111139
Parent terms: is a mitochondrial metabolism disease
